GO term: dorsal/ventral axis specification
Species: Xenopus tropicalis
Database: Gene Ontology annotations
Description: The establishment, maintenance and elaboration of the dorsal/ventral axis. The dorsal/ventral axis is defined by a line that runs orthogonal to both the anterior/posterior and left/right axes. The dorsal end is defined by the upper or back side of an organism. The ventral end is defined by the lower or front side of an organism.
Identifier: GO:0009950
Synonyms: dorsal-ventral axis specification; dorsoventral axis specification
Parent terms: is a axis specification; part of dorsal/ventral pattern formation
Aspect: biological process
Evidence codes: IEA electronic annotation; IMP mutant phenotype; ISS sequence or structural similarity

Genes annotated directly (5):
- rspo2 (R-spondin 2): acts upstream of or within, IMP PMID:33149137; IEA
- dvl2 (dishevelled segment polarity protein 2): acts upstream of or within, ISS
- fzd7 (frizzled class receptor 7): acts upstream of or within, ISS
- trim36 (tripartite motif containing 36): acts upstream of or within, IMP PMID:19675128 | involved in, IMP PMID:19675128
- lrrfip2 (leucine rich repeat (in FLII) interacting protein 2): acts upstream of or within, ISS
